# colon cancer

Organism: Caenorhabditis elegans
Source: Alliance of Genome Resources disease annotations
Evidence codes: IEA electronic annotation

A colorectal cancer that is located in the colon.

Associated genes (130):
- rpm-1 (E3 ubiquitin-protein ligase rpm-1): marker via orthology, IEA based on MYCBP2 (Hsa)
- exc-14 (RING-type domain-containing protein): marker via orthology, IEA based on BIRC3 (Hsa)
- akt-2 (Serine/threonine-protein kinase akt-2): marker via orthology, IEA based on Akt1 (Rno); IEA based on AKT1 (Hsa) | implicated via orthology, IEA based on AKT1 (Hsa), AKT3 (Hsa)
- apr-1 (Adenomatous polyposis coli protein;Adenomatous polyposis coli protein-related protein 1): implicated via orthology, IEA based on Apc (Rno)
- clec-83 (C-type lectin domain-containing protein): marker via orthology, IEA based on Reg1a (Rno)
- cyp-33C1 (CYtochrome P450 family): marker via orthology, IEA based on Cyp2e1 (Rno)
- cyp-33B1 (CYtochrome P450 family): marker via orthology, IEA based on Cyp2e1 (Rno)
- cyp-33C3 (CYtochrome P450 family): marker via orthology, IEA based on Cyp2e1 (Rno)
- aat-2 (Amino Acid Transporter): implicated via orthology, IEA based on SLC7A5 (Hsa)
- cyp-35C1 (CYtochrome P450 family): marker via orthology, IEA based on Cyp2e1 (Rno)
- cyp-33C8 (CYtochrome P450 family): marker via orthology, IEA based on Cyp2e1 (Rno)
- ckb-1 (Choline kinase B1): marker via orthology, IEA based on Chka (Rno)
- zmp-6 (Peptidase metallopeptidase domain-containing protein): marker via orthology, IEA based on Mmp3 (Rno)
- cyp-14A4 (CYtochrome P450 family): marker via orthology, IEA based on Cyp2e1 (Rno)
- daf-4 (Cell surface receptor daf-4;Serine/threonine-protein kinase receptor;receptor protein serine/threonine kinase): implicated via orthology, IEA based on ACVR2A (Hsa), TGFBR2 (Hsa)
- gpx-1 (Glutathione peroxidase 1): marker via orthology, IEA based on GPX4 (Hsa)
- ctns-1 (Cystinosin homolog): implicated via orthology, IEA based on ERS1 (Sce)
- gpx-2 (Glutathione peroxidase;Glutathione peroxidase 2): marker via orthology, IEA based on GPX4 (Hsa)
- cyp-35A3 (CYtochrome P450 family): marker via orthology, IEA based on Cyp2e1 (Rno)
- ced-9 (Apoptosis regulator ced-9): implicated via orthology, IEA based on Bcl2 (Rno)
- aat-1 (Large neutral amino acids transporter small subunit 1): implicated via orthology, IEA based on SLC7A5 (Hsa)
- lec-7 (putative galaptin lec-7): marker via orthology, IEA based on Lgals3 (Rno)
- cyd-1 (G1/S-specific cyclin-D): marker via orthology, IEA based on Ccnd2 (Rno)
- rict-1 (RICTOR_N domain-containing protein;Rapamycin-insensitive companion of mTOR domain-containing protein): implicated via orthology, IEA based on RICTOR (Hsa) | marker via orthology, IEA based on RICTOR (Hsa)
- hsp-90 (Heat shock protein 90): marker via orthology, IEA based on HSP90AA1 (Hsa)
- cyp-35A4 (CYtochrome P450 family): marker via orthology, IEA based on Cyp2e1 (Rno)
- rpms-1 (PHR domain-containing protein): marker via orthology, IEA based on MYCBP2 (Hsa)
- egl-15 (Myoblast growth factor receptor egl-15;receptor protein-tyrosine kinase): marker via orthology, IEA based on FGFR4 (Hsa)
- qui-1 (Protein qui-1): marker via orthology, IEA based on Apaf1 (Rno)
- cyp-14A1 (CYtochrome P450 family): marker via orthology, IEA based on Cyp2e1 (Rno)
- cyp-34A2 (CYtochrome P450 family): marker via orthology, IEA based on Cyp2e1 (Rno)
- lec-8 (putative galaptin lec-8): marker via orthology, IEA based on Lgals3 (Rno)
- clec-150 (C-type lectin domain-containing protein): marker via orthology, IEA based on Reg1a (Rno)
- aap-1 (SH2 domain-containing protein): marker via orthology, IEA based on PIK3R2 (Hsa)
- F49F1.11 (Galectin): marker via orthology, IEA based on Lgals3 (Rno)
- dach-1 (CYtochrome P450 family): marker via orthology, IEA based on Cyp2e1 (Rno)
- cyp-35D1 (putative cytochrome P450 cyp-35D1): marker via orthology, IEA based on Cyp2e1 (Rno)
- daf-9 (3-ketosteroid oxygenase;Cytochrome P450): marker via orthology, IEA based on Cyp2e1 (Rno)
- cyp-33C6 (CYtochrome P450 family): marker via orthology, IEA based on Cyp2e1 (Rno)
- adah-1 (adenosine deaminase): implicated via orthology, IEA based on ADA (Hsa) | marker via orthology, IEA based on ADA (Hsa)
- let-526 (ARID domain-containing protein): implicated via orthology, IEA based on ARID1A (Hsa)
- cyp-14A5 (CYtochrome P450 family): marker via orthology, IEA based on Cyp2e1 (Rno)
- epg-9 (Autophagy-related protein 101): marker via orthology, IEA based on ATG101 (Hsa)
- cyp-33C11 (CYtochrome P450 family): marker via orthology, IEA based on Cyp2e1 (Rno)
- nhr-25 (Nuclear hormone receptor family member nhr-25): marker via orthology, IEA based on NR5A2 (Hsa)
- cyp-36A1 (putative cytochrome P450 CYP36A1): marker via orthology, IEA based on Cyp2e1 (Rno)
- let-363 (Target of rapamycin homolog): marker via orthology, IEA based on Mtor (Rno)
- jun-1 (BZIP domain-containing protein;Transcription factor jun-1): marker via orthology, IEA based on JUNB (Hsa)
- atl-1 (Serine/threonine-protein kinase ATR;non-specific serine/threonine protein kinase): implicated via orthology, IEA based on ATR (Hsa)
- F46A8.3 (Galectin): marker via orthology, IEA based on Lgals3 (Rno)
- cyp-34A5 (CYtochrome P450 family): marker via orthology, IEA based on Cyp2e1 (Rno)
- cyp-23A1 (CYtochrome P450 family): marker via orthology, IEA based on Cyp2e1 (Rno)
- cyp-33A1 (CYtochrome P450 family): marker via orthology, IEA based on Cyp2e1 (Rno)
- cyp-33C9 (CYtochrome P450 family): marker via orthology, IEA based on Cyp2e1 (Rno)
- R04A9.7 (Non-specific serine/threonine protein kinase): marker via orthology, IEA based on Rps6kb1 (Rno)
- rsks-1 (Ribosomal protein S6 kinase beta): marker via orthology, IEA based on Rps6kb1 (Rno)
- daf-18 (Phosphatidylinositol 3,4,5-trisphosphate 3-phosphatase and dual-specificity protein phosphatase daf-18): marker via orthology, IEA based on PTEN (Hsa)
- crt-1 (Calreticulin): marker via orthology, IEA based on CALR (Hsa) | implicated via orthology, IEA based on CALR (Hsa)
- plc-3 (1-phosphatidylinositol 4,5-bisphosphate phosphodiesterase gamma plc-3): marker via orthology, IEA based on Plcg1 (Rno)
- cbs-1 (Cystathionine beta-synthase cbs-1): implicated via orthology, IEA based on CYS4 (Sce)
- sek-1 (Dual specificity mitogen-activated protein kinase kinase sek-1): marker via orthology, IEA based on MAP2K3 (Hsa)
- cyp-33C7 (CYtochrome P450 family): marker via orthology, IEA based on Cyp2e1 (Rno)
- mes-2 (Histone-lysine N-methyltransferase mes-2): marker via orthology, IEA based on EZH2 (Hsa)
- gpx-6 (Glutathione peroxidase): marker via orthology, IEA based on GPX4 (Hsa)
- arp-1 (Actin): marker via orthology, IEA based on ACTR1A (Hsa)
- cyp-35B1 (CYtochrome P450 family): marker via orthology, IEA based on Cyp2e1 (Rno)
- cka-2 (Choline kinase A2): marker via orthology, IEA based on Chka (Rno)
- hst-3.2 (Sulfotransferase domain-containing protein): implicated via orthology, IEA based on HS3ST2 (Hsa)
- cyp-34A1 (CYtochrome P450 family): marker via orthology, IEA based on Cyp2e1 (Rno)
- cyp-34A8 (CYtochrome P450 family): marker via orthology, IEA based on Cyp2e1 (Rno)
- cyp-33C2 (CYtochrome P450 family): marker via orthology, IEA based on Cyp2e1 (Rno)
- mre-11 (Double-strand break repair protein mre-11): implicated via orthology, IEA based on MRE11 (Hsa)
- brc-1 (Breast cancer type 1 susceptibility protein homolog;RING-type E3 ubiquitin transferase BRCA1): implicated via orthology, IEA based on BRCA1 (Hsa) | marker via orthology, IEA based on BRCA1 (Hsa)
- mpk-1 (Mitogen-activated protein kinase mpk-1): marker via orthology, IEA based on Mapk1 (Rno)
- rsp-3 (putative splicing factor, arginine/serine-rich 3): marker via orthology, IEA based on SRSF1 (Hsa)
- gsk-3 (Glycogen synthase kinase-3): marker via orthology, IEA based on Gsk3b (Rno)
- akt-1 (Serine/threonine-protein kinase akt-1): marker via orthology, IEA based on Akt1 (Rno); IEA based on AKT1 (Hsa) | implicated via orthology, IEA based on AKT1 (Hsa), AKT3 (Hsa)
- msh-2 (DNA mismatch repair proteins mutS family domain-containing protein): marker via orthology, IEA based on MSH2 (Hsa) | implicated via orthology, IEA based on MSH2 (Hsa)
- R02F2.1 (Cyclin-like domain-containing protein): marker via orthology, IEA based on CCNG2 (Hsa)
- cbs-2 (Putative cystathionine beta-synthase cbs-2): implicated via orthology, IEA based on CYS4 (Sce)
- bet-1 (Bromodomain-containing protein bet-1): implicated via orthology, IEA based on BRD4 (Hsa)
- ced-3 (Cell death protein 3 subunit p17): marker via orthology, IEA based on CASP3 (Hsa) | implicated via orthology, IEA based on CASP3 (Hsa), CASP7 (Hsa)
- pmk-1 (Mitogen-activated protein kinase pmk-1): implicated via orthology, IEA based on MAPK14 (Hsa)
- sta-1 (Signal transducer and activator of transcription 1): marker via orthology, IEA based on STAT3 (Hsa); IEA based on Stat3 (Rno)
- riok-1 (Serine/threonine-protein kinase RIO1): implicated via orthology, IEA based on RIO1 (Sce)
- cyp-44A1 (putative cytochrome P450 CYP44): implicated via orthology, IEA based on CYP24A1 (Hsa) | marker via orthology, IEA based on CYP24A1 (Hsa)
- Y38H6C.8 (C-type lectin domain-containing protein): marker via orthology, IEA based on Reg1a (Rno)
- gpx-7 (Glutathione peroxidase): marker via orthology, IEA based on GPX4 (Hsa)
- rbr-2 (Lysine-specific demethylase rbr-2): marker via orthology, IEA based on KDM5C (Hsa)
- zmp-5 (Peptidase metallopeptidase domain-containing protein): marker via orthology, IEA based on Mmp3 (Rno)
- cwn-2 (Protein Wnt-2): marker via orthology, IEA based on Wnt5a (Rno)
- cyp-35A1 (CYtochrome P450 family): marker via orthology, IEA based on Cyp2e1 (Rno)
- src-1 (Tyrosine protein-kinase src-1): implicated via orthology, IEA based on SRC (Hsa)
- aak-1 (5'-AMP-activated protein kinase catalytic subunit alpha-1): implicated via orthology, IEA based on PRKAA1 (Hsa)
- plr-1 (putative E3 ubiquitin-protein ligase plr-1): marker via orthology, IEA based on RNF43 (Hsa)
- lrp-2 (EGF-like domain-containing protein): implicated via orthology, IEA based on LRP1B (Hsa)
- sma-2 (Dwarfin sma-2;MH2 domain-containing protein): marker via orthology, IEA based on Smad2 (Rno)
- cyp-34A9 (CYtochrome P450 family): marker via orthology, IEA based on Cyp2e1 (Rno)
- cyp-35B2 (CYtochrome P450 family): marker via orthology, IEA based on Cyp2e1 (Rno)
- src-2 (Tyrosine protein-kinase src-2): implicated via orthology, IEA based on SRC (Hsa)
- aak-2 (5'-AMP-activated protein kinase catalytic subunit alpha-2): implicated via orthology, IEA based on PRKAA1 (Hsa)
- pmk-2 (Mitogen-activated protein kinase pmk-2;mitogen-activated protein kinase): implicated via orthology, IEA based on MAPK14 (Hsa)
- ckb-3 (Putative choline kinase B3): marker via orthology, IEA based on Chka (Rno)
- gpx-3 (Glutathione peroxidase 3): marker via orthology, IEA based on GPX1 (Hsa)
- cyp-33E1 (CYtochrome P450 family): marker via orthology, IEA based on Cyp2e1 (Rno)
- cyp-33C4 (CYtochrome P450 family): marker via orthology, IEA based on Cyp2e1 (Rno)
- mlh-1 (DNA mismatch repair protein S5 domain-containing protein): marker via orthology, IEA based on MLH1 (Hsa)
- cyp-35A5 (CYtochrome P450 family): marker via orthology, IEA based on Cyp2e1 (Rno)
- cyp-33C5 (CYtochrome P450 family): marker via orthology, IEA based on Cyp2e1 (Rno)
- ubr-5 (E3 ubiquitin-protein ligase UBR5): marker via orthology, IEA based on UBR5 (Hsa)
- sma-4 (Dwarfin sma-4;MH2 domain-containing protein): marker via orthology, IEA based on Smad4 (Rno); IEA based on SMAD4 (Hsa)
- ckb-2 (Choline kinase B2): marker via orthology, IEA based on Chka (Rno)
- F21G4.1 (Solute carrier organic anion transporter family member): marker via orthology, IEA based on SLCO1B3 (Hsa)
- kin-20 (Casein kinase I isoform delta): marker via orthology, IEA based on CSNK1D (Hsa), CSNK1E (Hsa)
- cyp-34A10 (CYtochrome P450 family): marker via orthology, IEA based on Cyp2e1 (Rno)
- cyp-33C12 (CYtochrome P450 family): marker via orthology, IEA based on Cyp2e1 (Rno)
- cyp-35B3 (CYtochrome P450 family): marker via orthology, IEA based on Cyp2e1 (Rno)
- F38H4.4 (Tyrosine-protein phosphatase domain-containing protein): implicated via orthology, IEA based on PTPN13 (Hsa)
- F55F8.7 (Protein-tyrosine-phosphatase): implicated via orthology, IEA based on PTPN13 (Hsa)
- sex-1 (Steroid hormone receptor family member cnr14): implicated via orthology, IEA based on PPARG (Hsa)
- cyp-14A2 (CYtochrome P450 family): marker via orthology, IEA based on Cyp2e1 (Rno)
- aat-3 (Large neutral amino acids transporter small subunit 1): implicated via orthology, IEA based on SLC7A5 (Hsa)
- ckb-4 (Choline/ethanolamine kinase): marker via orthology, IEA based on Chka (Rno)
- cyp-34A6 (CYtochrome P450 family): marker via orthology, IEA based on Cyp2e1 (Rno)
- cyp-33E2 (CYtochrome P450 family): marker via orthology, IEA based on Cyp2e1 (Rno)
- Y32F6B.1 (Solute carrier organic anion transporter family member): marker via orthology, IEA based on SLCO1B3 (Hsa)
- cyp-34A7 (CYtochrome P450 family): marker via orthology, IEA based on Cyp2e1 (Rno)
- cyp-35A2 (CYtochrome P450 family): marker via orthology, IEA based on Cyp2e1 (Rno)
- chaf-1 (Chromatin assembly factor 1 subunit A dimerization domain-containing protein): implicated via orthology, IEA based on CHAF1A (Hsa) | marker via orthology, IEA based on CHAF1A (Hsa)
- cka-1 (Choline/ethanolamine kinase): marker via orthology, IEA based on Chka (Rno)

Further genes annotated to more specific terms (55):
- fecl-1 (FErroChelatase-Like)
- rsp-2 (putative splicing factor, arginine/serine-rich 2)
- tyms-1 (Thymidylate synthase)
- gsto-2 (putative glutathione transferase omega-2)
- utx-1 (JmjC domain-containing protein)
- hmg-1.2 (High mobility group protein 1.2)
- gsto-1 (Glutathione transferase omega-1)
- jmjd-3.2 (JmjC domain-containing protein)
- mix-1 (Mitotic chromosome and X-chromosome-associated protein mix-1)
- rnt-1 (Runt-related transcription factor rnt-1)
- efn-2 (Ephrin RBD domain-containing protein)
- ced-2 (Cell death abnormality protein 2;SH3 domain-containing protein)
- gst-44 (Glutathione S-transferase omega)
- abhd-5.1 (Abhydrolase domain-containing protein abhd-5.1)
- F56A4.4 (GST N-terminal domain-containing protein)
- let-418 (Protein let-418)
- gst-25 (Glutathione S-transferase)
- rnst-2 (Ribonuclease T2 protein rnst-2)
- gst-41 (glutathione transferase)
- chd-3 (Chromodomain-helicase-DNA-binding protein 3 homolog)
- eef-2 (Elongation factor 2)
- gst-1 (Glutathione S-transferase P)
- C02D5.4 (Glutathione S-transferase omega)
- cah-5 (Putative carbonic anhydrase 5)
- lin-45 (Raf homolog serine/threonine-protein kinase)
- lid-1 (AB hydrolase-1 domain-containing protein;Abhydrolase domain-containing protein lid-1)
- F56A4.3 (GST N-terminal domain-containing protein)
- kpc-1 (Furin-like protease kpc-1)
- agt-1 (Methylated-DNA--protein-cysteine methyltransferase)
- age-1 (Phosphatidylinositol 3-kinase age-1)
- pole-1 (DNA polymerase epsilon catalytic subunit)
- F59F5.3 (Protein kinase domain-containing protein)
- rsp-1 (putative splicing factor, arginine/serine-rich 1)
- mek-1 (Dual specificity mitogen-activated protein kinase kinase mek-1)
- gstk-1 (Glutathione S-transferase kappa 1)
- efn-4 (Ephrin-4)
- nex-2 (Annexin)
- pha-4 (Defective pharyngeal development protein 4)
- efn-3 (Ephrin RBD domain-containing protein)
- elt-1 (GATA-type domain-containing protein;Transcription factor elt-1)
- gst-10 (Glutathione S-transferase P 10;glutathione transferase)
- B0205.4 (L-Fucosyltransferase)
- pfas-1 (putative phosphoribosylformylglycinamidine synthase)
- gstk-2 (Glutathione s-transferase kappa 2)
- C53B4.3 (Major facilitator superfamily (MFS) profile domain-containing protein)
- K03B8.6 (uncharacterized protein)
- abhd-5.2 (Abhydrolase domain-containing protein abhd-5.2)
- ubq-2 (Ubiquitin)
- gst-23 (Glutathione S-transferase)
- set-16 (PHD-type domain-containing protein)
- gsto-3 (GST N-terminal domain-containing protein;Glutathione-dependent dehydroascorbate reductase)
- Y45G12C.3 (GST N-terminal domain-containing protein)
- vab-2 (Ephrin RBD domain-containing protein)
- rac-2 (Ras-related protein rac-2)
- hmp-2 (Armadillo/beta-catenin-like repeat protein;Beta-catenin-like protein hmp-2)

Identifier: DOID:219
Synonyms: cancer of colon; cancer of the colon; Colon Cancers; colonic cancer; colonic cancers; malignant tumor of colon
Parent terms: is a Colonic Neoplasms; is a colorectal cancer
Child terms with annotated genes: descending colon cancer (1); colon carcinoma (67); ascending colon cancer (2)
